REST 19997604 CHIPCHIP NEURONS MOUSE
Mus musculus (genes given as human orthologs), ChEA3, literature ChIP-seq library

Content: genes bound by the factor in one published ChIP-seq study

Putative targets (1299):
ABCC10, ABCC4, ABHD16A, ABI1, ABRA, ABT1, ACAT2, ACER1, ACKR4, ACOXL, ACSBG2, ACTG1, ACTN4, ACTR1B, ACTR8, ADAM2, ADAM21, ADAM23, ADAMDEC1, ADCK1, ADCY5, ADGRF2P, ADGRL1, ADPRH, ADRA1B,
AFG3L1P, AGAP1, AGTR1, AHCY, AHI1, AHRR, AICDA, AIG1, AKAP9, AKT1, AKTIP, ALCAM, ALDOC, ALG13, ALG5, ALLC, ALMS1, ALOX15, AMELX, AMHR2, AMY1A, ANAPC10, ANGPTL3, ANK1, ANK2,
ANKEF1, ANKRD40, ANP32A, AP3S1, AP4M1, AP4S1, APLN, APOBEC1, APOE, APOF, AQP8, AQR, ARAF, ARF1, ARF4, ARFGAP3, ARG1, ARHGAP10, ARHGEF11, ARHGEF18, ARID4B, ARID5A, ARL4C, ARL8A, ARMC8,
ARMCX1, ARRDC4, ASB11, ASB16, ASB9, ASCC1, ASNS, ASPH, ASPN, ATM, ATP11A, ATP1B4, ATP5IF1, ATP6V0C, ATP6V1B2, ATP6V1E1, ATP9A, ATPAF1, ATRNL1, ATXN2, AVIL, AVPR1A, B3GAT2, B3GAT3, B4GALT2,
B4GALT4, BARX1, BATF, BAZ1B, BBS1, BBS5, BCAS2, BCL6, BCL6B, BCOR, BET1, BHLHE22, BIRC6, BLCAP, BLOC1S6, BMP1, BMP15, BMP2, BMP5, BMPER, BNC1, BNIP2, BORCS5, BRCC3, BRINP1,
BTC, BTN2A2, C12orf57, C17orf78, C1GALT1, C1QTNF2, CACHD1, CACNG2, CACYBP, CADM1, CADM4, CADPS, CAMK2D, CAMLG, CARF, CASP12, CASQ2, CAVIN1, CBL, CBX5, CC2D1B, CCDC7, CCDC82, CCN5, CCNA2,
CCNB2, CCNB3, CCNF, CCNI, CCNL1, CCT6A, CD163, CD247, CD276, CD300C, CD47, CD74, CDC42BPB, CDC42SE1, CDC42SE2, CDC50A, CDC50B, CDH2, CDH22, CDH4, CDK11B, CDK14, CDK18, CDK2AP1, CDK5R2,
CDK8, CDKN1B, CDNF, CDT1, CEBPA, CEBPB, CEL, CELSR3, CENPC, CEP135, CEP68, CEP78, CFAP20, CFHR1, CHGA, CHIC1, CHML, CHMP2A, CHMP3, CHMP4B, CHMP5, CHPT1, CHRNA5, CHRNB4, CHUK,
CIDEA, CIMAP1C, CIRBP, CLCA4, CLCC1, CLCN2, CLDN2, CLEC1B, CLEC4F, CLIP1, CLN3, CLPTM1, CLPX, CMAHP, CMKLR1, CMKLR2, CNOT10, CNOT4, CNOT9, CNR1, CNTN1, CNTN3, COA4, COG1, COL8A1,
COLEC10, COLGALT2, COMMD3, COP1, COPS5, COPS8, COQ2, COX4I1, COX5A, COX6A1, COX7C, COX8C, CP, CPA3, CPEB2, CPNE3, CPNE4, CPSF1, CPT1C, CREB3L3, CREBBP, CREBZF, CRTAP, CRYBA4, CRYGS,
CS, CSE1L, CSH1, CSNK1E, CST11, CST8, CTBP2, CTNND2, CTPS1, CTSF, CUEDC1, CUL1, CXCL9, CYCS, CYP11A1, CYP17A1, CYP19A1, CYP26A1, CYP2E1, CYSLTR1, CYTH2, DACH2, DAD1, DAND5, DAPP1,
DAZAP1, DCAF12L1, DCAF8, DCN, DCP1A, DCSTAMP, DCUN1D1, DCUN1D5, DDIT4, DDX19B, DDX31, DDX3Y, DDX56, DENND5A, DEPDC1, DFFA, DHRS13, DHX29, DHX34, DHX36, DLX3, DLX4, DMRT3, DNAAF1, DNAJA3,
DNAJB11, DNAJB3P, DNAJC16, DNER, DNM1L, DOCK1, DOCK3, DPF2, DPM1, DPPA3, DPT, DPYSL5, DRAM2, DRD2, DRD5, DSC2, DSTYK, DTNBP1, DTWD1, DUS1L, DUS3L, DUSP2, DUSP22, DUSP7, DUSP8,
DYNC1H1, DYNC1I1, DYNC1LI1, DYNC2LI1, DYNLT5, DYRK1A, DYRK3, ECM2, EDAR, EDIL3, EEF1E1, EEF1G, EFEMP2, EFHB, EFS, EGFR, EHD1, EHMT1, EID1, EID2, EIF3F, EIF4E3, EIF4G1, EIF4H, EIF5A,
ELP3, EML4, EN2, ENOX2, EPC2, EPHB6, EPHX2, EPM2A, EPS8, ERBIN, ERGIC3, ERO1B, ERP29, ERRFI1, ESD, ESR1, ETNPPL, EVL, EXOG, EXOSC5, EXOSC9, FABP4, FABP7, FAM117B, FAM3B,
FANCL, FARS2, FBN2, FBXL15, FBXL4, FBXL5, FBXO34, FBXO5, FBXO8, FBXW7, FCHO2, FCRL5, FDFT1, FEN1, FGB, FGD6, FGF14, FHAD1, FHOD3, FKBP3, FMN1, FNBP1L, FNBP4, FNTB, FOSB,
FOXA3, FOXC2, FOXD1, FOXE1, FOXJ3, FOXO1, FRMD3, FRZB, FSD1L, FSHB, FTMT, FUT9, FXYD4, FYN, FYRD1, GABRG1, GABRR1, GALK2, GALNT1, GAR1, GARS1, GATAD2B, GATB, GBP4, GCK,
GCOM1, GDPD1, GEMIN6, GFM1, GFM2, GFOD1, GGT7, GHITM, GIPC1, GJC1, GLDN, GLRA2, GLRX3, GLUD1, GMDS, GNA12, GNAI1, GNAI3, GNAZ, GNB5, GNG4, GNL3, GOLIM4, GOLPH3L, GOLT1B,
GORAB, GPC3, GPHN, GPM6A, GPM6B, GPR141, GPR149, GPR157, GPR158, GPR174, GPR21, GPRASP1, GPSM2, GREM2, GRIN2D, GSC, GSE1, GSK3B, GTF2A2, GTF2F1, GTF3C1, H1-2, H2AC4, H2AC6, H2AX,
H2BC4, H2BC6, H4C12, H4C3, H4C4, HAT1, HBQ1, HECTD2, HEMK1, HEPH, HERC4, HES5, HES7, HEXA, HEXIM1, HFE, HIC2, HINFP, HJV, HLX, HMGN1, HNMT, HNRNPA1, HNRNPH1, HNRNPH2,
HOMER1, HOXB8, HPRT1, HPS3, HRK, HS3ST3A1, HS6ST3, HSF1, HSFY2, HSP90AA1, HSPE1, HTR1A, HTR2C, HTR3A, HUWE1, ICAM5, IFITM5, IFNA14, IFNA2, IGDCC3, IGF1R, IGFBPL1, IGSF1, IL17D, IL17F,
IL17RA, IL1RN, IL21, IL27RA, IL2RG, IL38, ILKAP, IMP3, ING1, ING3, INSIG2, INTS11, IQCC, IQSEC3, IRX4, ISOC1, ITM2B, ITSN2, JADE3, JAG1, JAK3, KAT14, KCNG3, KCNH2, KCNH3,
KCNH7, KCNIP1, KCNK9, KCNQ3, KCNU1, KCTD12, KCTD13, KCTD8, KDM1A, KDM3A, KDM4C, KEAP1, KERA, KHDRBS3, KHSRP, KIF13A, KIF5B, KIFAP3, KLF5, KLHDC1, KLHL13, KLHL20, KLHL21, KLHL24, KLHL8,
KLRC2, KLRD1, KLRG1, KRTAP13-1, KRTAP16-1, KRTAP4-7, KRTAP6-1, LAMA1, LAMB2, LAMP1, LARGE1, LASP1, LBH, LCE5A, LDB2, LEF1, LEMD2, LEPROT, LETMD1, LGALS3BP, LHX8, LIAS, LIF, LILRB4, LIN28B,
LIN7A, LMAN1, LMBRD1, LMLN, LMNB2, LMOD2, LOX, LPCAT1, LPCAT4, LPGAT1, LRBA, LRP1, LRP10, LRRC20, LRRC40, LRRFIP1, LSG1, LSM3, LUC7L, LUZP1, LY96, LYSMD2, LZTR1, MAD2L1, MAGED1,
MAK16, MAL2, MAN1A2, MANEA, MAP2K2, MAP3K11, MAP3K2, MAP3K5, MAP3K9, MAP4K1, MAP6D1, MAPK15, MAPKAPK2, MAPT, MARK3, MBD6, MBL2, MCAM, MCF2, MCL1, MCM6, MCM8, MCRS1, MED14, MED4,
MEF2B, METAP1, METAP2, MFGE8, MFSD1, MGAT2, MGAT5B, MIB1, MID1, MKRN3, MLST8, MLX, MMAA, MNAT1, MOB1A, MOBP, MPC2, MRAP, MREG, MRGPRX2, MRPL1, MRPL16, MRPL21, MRPL35, MRPL45,
MRPL55, MRPS26, MRPS27, MRS2, MS4A10, MSRB2, MTF2, MTFR1, MTG2, MTHFD1, MTMR2, MTMR6, MTMR9, MTRF1L, MTSS1, MUC13, MYEF2, MYH10, MYH8, MYO5B, MYOM1, MYOZ2, NAGPA, NALCN, NAP1L2,
NAP1L3, NDRG4, NDUFB3, NDUFB4, NDUFC1, NDUFS7, NEFM, NEK7, NEK8, NELFE, NENF, NEO1, NF2, NFATC2IP, NFKBIZ, NHLH2, NIN, NKTR, NMBR, NME4, NME7, NME8, NMT2, NNAT, NOD1,
NOL10, NOTCH2, NPEPL1, NPM1, NPNT, NR0B1, NR1D1, NR1H4, NR2E1, NR2E3, NR2F2, NR3C1, NRARP, NRBP1, NRF1, NRG4, NRIP2, NSDHL, NSF, NSMAF, NSMF, NSRP1, NSUN3, NT5M, NTSR1,
NTSR2, NUCKS1, NUDT10, NUP42, NUP43, NUP62, NXT2, OASL, ODC1, OGA, OPTC, ORC1, ORMDL1, OVOL1, P2RY10, P4HA1, P4HA2, P4HB, PABPC5, PACS1, PAFAH1B1, PAIP1, PAIP2, PAK2, PALM,
PALM2AKAP2, PALS1, PALS2, PANK2, PANK3, PANX1, PAPSS1, PARD6B, PAWR, PBX3, PCBP2, PCCB, PCDH15, PCDHB10, PCDHB16, PCGF6, PCSK1N, PDCD2, PDE1A, PDE7A, PDGFB, PDGFD, PDIA3, PDK1, PDS5B,
PDSS1, PEX26, PEX7, PFDN1, PGBD5, PGK2, PHAX, PHC3, PHF10, PI4K2A, PI4KB, PIGP, PIK3CB, PIM3, PIP4K2A, PIP4K2C, PKIB, PKIG, PKNOX2, PLEK2, PLEKHF2, PLN, PLPP6, PLPP7, PLXNB1,
PLXNC1, PMEPA1, PMF1, PNMA1, POFUT2, POGLUT3, POLA2, POLE, POLM, POLR2A, POLR2B, POLR2G, POLR2J, POLR3F, POLRMT, PORCN, POU1F1, POU2F1, POU4F1, PPA2, PPBP, PPIL2, PPIP5K1, PPIP5K2, PPM1D,
PPP1R10, PPP1R11, PPP1R1C, PPP2R2C, PPP2R5A, PPP2R5B, PPP3R1, PPP6R1, PRIMA1, PRKAR1A, PRKAR1B, PRKCSH, PRKD1, PRKG1, PRPF40B, PRPS2, PRTG, PRX, PSAT1, PSD3, PSMA3, PSMA4, PSMD12, PTBP3, PTEN,
PTGER1, PTGFRN, PTGR1, PTH1R, PTN, PTOV1, PTPN1, PTPN11, PTPN2, PTPN4, PTPRN, PTPRS, PURA, PURB, PWWP2B, PZP, RAB11FIP2, RAB18, RABGAP1, RACK1, RAD23A, RAD23B, RAD54L2, RALBP1, RANBP3,
RANBP9, RAPGEF6, RARA, RARB, RARS2, RASGEF1C, RASSF3, RASSF6, RBBP7, RBFOX2, RBM12, RBM15B, RBM17, RBM3, RBM5, RBMS2, RBMX2, RBP7, RBPJL, RCOR3, RDM1, RDX, REEP2, RELA, REPIN1,
RFC2, RFWD3, RFX6, RGL1, RGS1, RGS12, RHOA, RHOT1, RIC8B, RILP, RIMS2, RING1, RIPPLY3, RIT1, RNASE10, RND3, RNF125, RNF130, RNF133, RNF139, RNF14, RNF149, RNF19A, RNGTT, RNMT,
ROR2, RPL10, RPL10A, RPL14, RPL31, RPL32, RPL7L1, RPRML, RPS12, RPS27, RPS6KA5, RPS9, RPTN, RREB1, RSPH6A, RTTN, RXFP1, RXYLT1, RYBP, S100G, SACM1L, SAG, SAMD10, SAMSN1, SASH3,
SAT1, SAV1, SCAF11, SCG3, SCGN, SCHIP1, SCRG1, SCRIB, SDCCAG8, SDF4, SEC22B, SEC23B, SEC24C, SEC62, SEH1L, SEMA4F, SERINC1, SERINC3, SERPINA10, SERPINA5, SERPIND1, SESN2, SESTD1, SEZ6L2, SF1,
SF3A2, SFPQ, SFTPD, SGK1, SGPP2, SGSM3, SGTA, SH3BP4, SHISA2, SHOX2, SIAH2, SIDT2, SIK1, SIN3B, SLC12A2, SLC12A5, SLC16A1, SLC16A11, SLC16A13, SLC16A7, SLC24A2, SLC25A14, SLC25A16, SLC25A24, SLC25A28,
SLC25A3, SLC27A5, SLC30A1, SLC31A2, SLC35A4, SLC35B4, SLC38A2, SLC44A3, SLC4A7, SLC66A2, SLC6A2, SLC6A20, SLC6A4, SLC71A1, SLC7A11, SLC9D1, SLF1, SLITRK5, SMAD2, SMARCC1, SMARCC2, SMC3, SMC4, SMC6, SMS,
SMURF1, SMYD3, SNAP25, SNCA, SNRPD3, SNRPE, SNRPN, SNTB1, SNX12, SNX15, SNX16, SNX19, SOCS5, SORCS1, SORL1, SOX30, SOX4, SPAM1, SPICE1, SPINT4, SPRR1B, SPRR2D, SPRR2F, SPRR3, SPRY2,
SPSB1, SQLE, SREK1, SRPK2, SRPX2, SRRM2, SRSF1, SRSF5, SRSF7, SRXN1, SSBP1, SSBP2, ST8SIA2, STAC, STAM, STARD3NL, STAT4, STIMATE, STK31, STK38L, STMN2, STOML3, STRAP, STX12, STX16,
STX7, SUCNR1, SUGP2, SULF2, SULT1D1P, SULT1E1, SUPT16H, SURF6, SUSD4, SYNGR2, SYNRG, SYPL2, SYT7, SYVN1, TAAR9, TAB2, TACO1, TADA1, TAF7, TAF9B, TAFAZZIN, TAX1BP1, TBC1D12, TBC1D19, TBC1D7,
TBCA, TBCE, TBL1XR1, TBX22, TCEAL8, TCFL5, TCHHL1, TDG, TDRD3, TENM2, TENT2, TENT4A, TESK2, TEX12, TFDP1, TFG, TGFA, TGM2, THAP12, THAP3, THBS2, TIMM50, TIPRL, TJP1, TKTL1,
TKTL2, TLK2, TLR4, TLR7, TLX1, TM9SF2, TMCC2, TMCC3, TMCO1, TMED4, TMEM165, TMEM33, TMEM60, TMEM64, TMEM69, TMEM9B, TMIGD1, TMPO, TMPRSS11D, TMPRSS15, TMPRSS3, TMTC3, TMTC4, TMX3, TNFRSF18,
TNR, TOB1, TOP1, TOP2B, TOPORS, TPH2, TPK1, TPP1, TPP2, TPSG1, TRAK1, TRAM1L1, TRAM2, TRAPPC1, TRAT1, TREX2, TRIM13, TRIM38, TRIM62, TRMT1, TRPC7, TRPM3, TRPS1, TSC22D3, TSGA10,
TSLP, TSPAN13, TSPOAP1, TSPYL1, TTC14, TTC3, TTYH3, TUB, TUBB6, TXNL4A, TXNRD1, UAP1, UBB, UBE2B, UBE2D2, UBE2E1, UBE2J1, UBE2M, UBE2Q1, UBQLN4, UBTD1, UBXN2A, UCP1, UFM1, UNC45A,
UROC1, USF2, USP21, USP26, USP30, USP50, USP7, USP8, USP9X, USP9Y, UTF1, UTP18, UTS2, UVRAG, UXS1, UXT, VARS2, VAV3, VDAC3, VEGFA, VEGFD, VEPH1, VIP, VPS37A, VPS37C,
WBP2, WDR1, WDR25, WDR33, WDR4, WDR53, WDR77, WIPI2, WNK1, WNT9A, WRNIP1, WSB2, WTIP, XIAP, XKR4, XKR9, XPO4, YAP1, YRDC, YTHDF1, YWHAE, YWHAG, ZBTB1, ZBTB24, ZBTB46,
ZBTB9, ZC3H8, ZC3HC1, ZCCHC14, ZCCHC7, ZDHHC16, ZDHHC2, ZFHX4, ZFP2, ZFP91, ZFYVE16, ZFYVE27, ZHX3, ZMAT2, ZMYND19, ZNF280C, ZNF638, ZP1, ZRANB1, ZSWIM1, ZSWIM5, ZW10, ZWINT, ZXDC
